# GOBP_RESPONSE_TO_VITAMIN

Organism: Mus musculus
Source: MSigDB 2026.2.Mm, GO biological process

response to vitamin

Members (94):
- Folr2 (folate receptor beta)
- Serpina7 (serine (or cysteine) peptidase inhibitor, clade A (alpha-1 antiproteinase, antitrypsin), member 7)
- Gstt1 (glutathione S-transferase, theta 1)
- Rxra (retinoid X receptor alpha)
- Penk (preproenkephalin)
- F5 (coagulation factor V)
- Map1b (microtubule-associated protein 1B)
- Cyp26b1 (cytochrome P450, family 26, subfamily b, polypeptide 1)
- Snw1 (SNW domain containing 1)
- Srsf2 (serine and arginine-rich splicing factor 2)
- Rxrb (retinoid X receptor beta)
- Bglap3 (bone gamma-carboxyglutamate protein 3)
- Nfkbiz (nuclear factor of kappa light polypeptide gene enhancer in B cells inhibitor, zeta)
- Abca1 (ATP-binding cassette, sub-family A member 1)
- Stc2 (stanniocalcin 2)
- Lipa (lipase A, lysosomal acid type)
- Ppard (peroxisome proliferator activator receptor delta)
- Cyp27b1 (cytochrome P450, family 27, subfamily b, polypeptide 1)
- Ada (adenosine deaminase)
- Otc (ornithine transcarbamylase)
- Itga2 (integrin alpha 2)
- Mdm2 (MDM2 proto-oncogene)
- Slc22a4 (solute carrier family 22 (organic cation transporter), member 4)
- Pdia3 (protein disulfide isomerase associated 3)
- Eef2 (eukaryotic translation elongation factor 2)
- Tspo (translocator protein)
- Kl (klotho)
- mt-Cytb (cytochrome b, mitochondrial)
- Zfp354a (zinc finger protein 354A)
- Hlcs (holocarboxylase synthetase (biotin- [propriony-Coenzyme A-carboxylase (ATP-hydrolysing)] ligase))
- Enpp1 (ectonucleotide pyrophosphatase/phosphodiesterase 1)
- Alad (aminolevulinate, delta-, dehydratase)
- Med1 (mediator complex subunit 1)
- Ubr5 (ubiquitin protein ligase E3 component n-recognin 5)
- Rbp1 (retinol binding protein 1, cellular)
- Ncoa3 (nuclear receptor coactivator 3)
- Pemt (phosphatidylethanolamine N-methyltransferase)
- Scap (SREBF chaperone)
- Pdx1 (pancreatic and duodenal homeobox 1)
- Folr1 (folate receptor alpha)
- Ccl2 (C-C motif chemokine ligand 2)
- Pim1 (Pim1, proto-oncogene, serine/threonine kinase)
- Hspa9 (heat shock protein family A (Hsp70) member 9)
- Fes (Fes proto-oncogene, tyrosine kinase)
- Epo (erythropoietin)
- Gpx1 (glutathione peroxidase 1)
- Mn1 (Mn1 proto-oncogene, transcriptional regulator)
- Sfrp1 (secreted frizzled-related protein 1)
- Gprin3 (GPRIN family member 3)
- Sod2 (superoxide dismutase 2, mitochondrial)
- Dnmt3a (DNA methyltransferase 3A)
- Gata4 (GATA binding protein 4)
- F7 (coagulation factor VII)
- Kank2 (KN motif and ankyrin repeat domains 2)
- Cdkn2d (cyclin dependent kinase inhibitor 2D)
- Becn1 (beclin 1, autophagy related)
- Cyp1a1 (cytochrome P450, family 1, subfamily a, polypeptide 1)
- Tpcn2 (two pore segment channel 2)
- Mthfr (methylenetetrahydrofolate reductase)
- Bmp7 (bone morphogenetic protein 7)
- Vdr (vitamin D (1,25-dihydroxyvitamin D3) receptor)
- Col1a1 (collagen, type I, alpha 1)
- Eif2ak2 (eukaryotic translation initiation factor 2-alpha kinase 2)
- Lep (leptin)
- Kynu (kynureninase)
- Gdap1 (ganglioside-induced differentiation-associated-protein 1)
- Spp1 (secreted phosphoprotein 1)
- Lrat (lecithin-retinol acyltransferase (phosphatidylcholine-retinol-O-acyltransferase))
- Aldh1a2 (aldehyde dehydrogenase family 1, subfamily A2)
- Trim25 (tripartite motif-containing 25)
- Alpl (alkaline phosphatase, liver/bone/kidney)
- Trim24 (tripartite motif-containing 24)
- Gstp1 (glutathione S-transferase, pi 1)
- Cat (catalase)
- Lrp6 (low density lipoprotein receptor-related protein 6)
- Gas6 (growth arrest specific 6)
- Snai2 (snail family zinc finger 2)
- Ccnd1 (cyclin D1)
- Tyr (tyrosinase)
- Bglap2 (bone gamma-carboxyglutamate protein 2)
- Cbs (cystathionine beta-synthase)
- Ascl1 (achaete-scute family bHLH transcription factor 1)
- Kdm6a (lysine (K)-specific demethylase 6A)
- Pth (parathyroid hormone)
- Stc1 (stanniocalcin 1)
- Casr (calcium-sensing receptor)
- Tgfb1 (transforming growth factor, beta 1)
- Cdon (cell adhesion associated, oncogene regulated)
- Cyp24a1 (cytochrome P450, family 24, subfamily a, polypeptide 1)
- Rara (retinoic acid receptor, alpha)
- Bche (butyrylcholinesterase)
- Bglap (bone gamma carboxyglutamate protein)
- Phex (phosphate regulating endopeptidase homolog, X-linked)
- Postn (periostin, osteoblast specific factor)

Exact source: GO:0033273
